Organism: Homo sapiens
Source: Probes & Drugs

Targets (12):
- MAPT (microtubule associated protein tau): biochemical pActivity 4.6
- NPC1 (NPC intracellular cholesterol transporter 1): biochemical pActivity 7.0
- HPGD (15-hydroxyprostaglandin dehydrogenase): biochemical pActivity 4.55
- PHKA2 (phosphorylase kinase regulatory subunit alpha 2): biochemical pActivity 5.1
- RORC (RAR related orphan receptor C): biochemical pActivity 4.88
- PKM (pyruvate kinase M1/2): biochemical pActivity 4.85
- PDLIM7 (PDZ and LIM domain 7): cellular pActivity 4.92
- ALDH1A1 (aldehyde dehydrogenase 1 family member A1): biochemical pActivity 4.4
- RAB9A (RAB9A, member RAS oncogene family): biochemical pActivity 6.95
- SMN1 (survival of motor neuron 1, telomeric): biochemical pActivity 5.6
- FFP: biochemical pActivity 4.35
- KMT2A (lysine methyltransferase 2A): biochemical pActivity 4.45

Compound: WAY-633210
